Follicular Thyroid Carcinoma
Homo sapiens, Enrichr library GeDiPNet 2023

Set type: genes associated with a disease
Resource: http://gedipnet.bicnirrh.res.in/

Genes (17):
- AKT1 (AKT serine/threonine kinase 1)
- DIRAS3 (DIRAS family GTPase 3)
- FOXE1 (forkhead box E1)
- HABP2 (hyaluronan binding protein 2)
- HRAS (HRas proto-oncogene, GTPase)
- KLLN (killin, p53 regulated DNA replication inhibitor)
- KRAS (KRas proto-oncogene, GTPase)
- MINPP1 (multiple inositol-polyphosphate phosphatase 1)
- NRAS (NRAS proto-oncogene, GTPase)
- PIK3CA (phosphatidylinositol-4,5-bisphosphate 3-kinase catalytic subunit alpha)
- PTEN (phosphatase and tensin homolog)
- SDHB (succinate dehydrogenase complex iron sulfur subunit B)
- SDHC (succinate dehydrogenase complex subunit C)
- SDHD (succinate dehydrogenase complex subunit D)
- SEC23B (SEC23 homolog B, COPII component)
- SRGAP1 (SLIT-ROBO Rho GTPase activating protein 1)
- THRB (thyroid hormone receptor beta)
